Gaucher disease
Homo sapiens, Enrichr library Rare Diseases GeneRIF Gene Lists

Set type: genes associated with a disease
Resource: https://www.ncbi.nlm.nih.gov/gene/about-generif

Genes (90):
JAK2 CD163 GBA2 ADGRE2 CHI3L1 ASPA CTSB HOXB9 MTX1 SNCA CTNS ADGRE5 ESR2 CFTR DDIT3 LDLR IL1A CTSK NPC2 CCL18 DNAJB11 UQCC1 IL6 FANCC PHEX
UGCG EP300 ABCG8 IL10 C5 MRC1 SMPD1 MCOLN1 SPP1 GH1 BDNF EIF4G1 ACE GBA3 GBA1 F2R KIR3DL1 ELP1 LRRK2 MTHFR MAPK14 TNFRSF11B S100B COL2A1 TNF
HFE GAA FKBP10 TFEB BMP4 GDF5 IL1B GALC CD1D ABCG5 GLA CYP1A1 CTSD SERPINA1 CHIT1 PPP2CA TCP1 PSAP VDR BLM F2 GPNMB ITCH COL1A1 HEXA
CLN8 PRKN SEC23B CBL SCARB2 ATP13A2 PON1 F5 HSPB1 RAB7A IDUA GRN NPC1 HLA-B ARSA
